Organism: Homo sapiens
Source: ChEA3 tissue library, lymphatic
Content: genes co-expressed with the factor in samples of this tissue

Co-expressed genes (300):
RAB30, RUBCNL, SLC25A19, PRDM2, LAPTM5, BLNK, FOXP1, RUBCN, NIBAN3, CCR7, MCOLN2, CLEC17A, ZC3H12D, TAF4B, ST6GAL1, HLA-DRA, TLR9, SPIB, CD83, GEN1, IFNLR1, AFTPH, SLC6A16, KLHL6, POU2AF1,
SCAF4, ZHX2, TRAF3, POU2F2, TNFRSF13B, STIM2, REL, PPTC7, AC010733.5, RP11-554D14.4, KCNC3, ZNF580, SETD2, ARHGAP25, CD72, SIPA1L1, HLA-DPA1, RP11-466C23.5, GRB2, NDE1, AC004824.1, AC004824.2, NAPSB, CTA-714B7.4, AC131263.1,
BCL2, CLECL1, GGA2, RP11-810K23.7, CLEC2D, CCNI, BIRC3, INPP5F, GGA3, TLK1, NECTIN4-AS1, RP11-1134I14.2, TMEM131L, NIPA1, PRDM15, PHACTR2P1, OR6S1, PRRC2C, PTPN1, BEND4, SYK, EZR, POGZ, CD44, FCMR,
NKRF, SPEN, SESN3, C12orf42, LY9, TTC21A, QSOX2, DGKG, PLEKHF2, ZNF789, SETD5, FAM193A, SAMD7, NAPSA, RP11-341D18.5, FNBP1, TXLNG, HIVEP2, HOMER2P1, ZC3H7A, SOD1P1, PLEKHG2, PCF11, RP11-712B9.6, ERVV-1,
SMARCC1, GM2A, ELL3, HLA-U, RHOH, AP000936.1, HLA-DRB1, ATXN7, FCRL5, ZNF165, BACH2, MAP3K14, KMT2A, TRPV3, PGAM1P7, RP11-564A8.8, BTLA, HLA-DOA, SMAD3, SP140, GATAD2B, TNFAIP6, GRAMD4P2, WHAMM, P2RY10,
HIVEP3, CTD-2370N5.3, RFTN1, UGT8, CSNK2A2, PNN, CTA-276O3.4, MSGN1, FGF9, BAZ1A, HLA-DMA, SERPINB9, FBXO10, BASP1, PXK, ZNF391, CEP95, COX7BP1, GNA13, ARID5B, RP11-1113L8.6, HK2, PHF21B, IGKJ5, RELB,
OR7E115P, ST3GAL5, IGKJ3, GRAMD4P4, TMEM131, SERTAD2, TSPAN33, PATL1, NFKB1, AURKAP1, WNT10A, USP24, FFAR1, IL24, MTRNR2L2, CARD11, AC005086.2, IGKV1-6, PPFIBP2, NIPA2, TRIM38, EIF2B5, PARP3, NUP210, AP1S3,
SRSF4, BCL2L11, E2F5, AP000580.1, MARCHF9, HIVEP1, LARP1, EHD3, SLC2A5, EIF4EP1, HLA-DRB9, ZFC3H1, NSD3, ANKLE1, ILRUN, DNAJC19P5, RAPGEF1, PRDM4, NGLY1, SYNGR2, ELK4, HILPDA, AEN, RPLP2, CD37,
FAM107B, LILRB4, AC006987.4, PPP1R3E, GP1BA, DRC9, GRK3, RP11-434D2.11, SART3, TRAF4, FNBP4, USP36, HLA-DMB, AL691477.1, CTD-2017C7.3, PPARD, EP300, RPS25, BTK, CHD2, SLC7A6OS, IL1B, RPS24P17, ETV6, ZNF506,
GTSF1L, CDK12, IGLJ3, IGKV3D-7, HMX3, NFATC1, IGKV1D-43, OXSR1, MTRNR2L6, MED14, RP11-356M20.1, AC008914.1, LYN, CYB561A3, EBF1, OTUD4, SEC61A2, RAB21, TMEM268, IGHV5-78, BTN2A2, CRTC2, GPR160, KLHL14, ATP5MFP6,
CD22, IGHV3-41, SELL, IGHM, MTRNR2L10, NIN, AC073657.1, MAP3K9, ADAMDEC1, IGHV2-26, ZNF107, ZCCHC7, NFATC2, NUAK2, RP11-62J1.3, H2AB1, CD84, SEMA4A, MARF1, KMT2E, PDE4B, CTD-2509G16.3, AC007347.1, CHRAC1, ZNF721,
SERPINB2, VOPP1, VHL, FBXO46, ETS1, SNX25, HEATR6, IKZF1, MRPS18AP1, FBXO41, CCDC174, SAFB2, RECQL5, MIOX, KBTBD8, KRT8P30, IGLJ1, TET2, VAC14, TERF2, ADPRH, DAPP1, PPEF1, KDM7A, CDC42SE2

Transcription factor: IRF4 (interferon regulatory factor 4)
